Relations of Homo sapiens PSME3 in MSigDB transcription factor motif sets, through Pathway Commons

PSME3 has its expression controlled by ARNT; E4F1; EBF2; ELK1; GTF2A1; GTF2A2; HIF1A; IL10; LEF1; MAX; MEIS1; MYC; PAX4; TCF12; TGIF1.